regulation of nervous system development
Mus musculus, miEAA, miRPathDB GO Biological process mature

microRNAs (6):
mmu-miR-126a-5p, mmu-miR-135a-5p, mmu-miR-3058-5p, mmu-miR-135b-5p, mmu-miR-1948-3p, mmu-miR-27a-5p
